Gene list: SW1990
Species: Homo sapiens
Database: Harmonizome dataset CCLE Cell Line Gene CNV Profiles
Set type: cell line
Association: gene-cell line associations by copy number variation of gene across cell lines
Measurement: copy number variation by microarray

High copy number (334):
TAP2 HLA-DOB TAP1 KCNE1 HCG23 PSMB8 PSMB9 BTNL2 PSMB8-AS1 HLA-DQB2 HLA-DRA HLA-DQA2 HLA-DQB1 TSBP1 IQCK HLA-C HLA-B AGPAT1 PBX2 AGER GPSM3 EGFL8 RNF5 FKBPL PRRT1
PPT2-EGFL8 LOC100507547 NOTCH4 PPT2 HLA-DQA1 MICA HCG26 HCP5 MSH5-SAPCD1 PRRC2A MSH5 LY6G6C LSM2 SNORA38 CLIC1 DDAH2 HSPA1L MPIG6B ABHD16A LY6G6F LY6G6D LY6G6E VWA7 SAPCD1 VARS1
BAG6 TNF HSPA1A CFB SLC44A4 NELFE LTA ZBTB12 C2 LST1 NCR3 LTB EHMT2 SNORD52 SNHG32 SKIC2 SNORD48 MIR1236 HSPA1B NEU1 DXO WHR1 C4B C4B_2 C4A
MICB CYP21A2 CYP21A1P TNXA APOM LY6G5C LY6G5B GPANK1 SNORD117 MIR4646 CSNK2B C6orf47 MCCD1 NFKBIL1 DDX39B ATP6V1G2 SNORD84 ATP6V1G2-DDX39B AIF1 NALCN ATF6B ZSCAN12 USP7 ZKSCAN3 ZSCAN31
MUC21 MUCL3 MUC22 DDR1 VARS2 MIR4640 SFTA2 GTF2H4 PSORS1C3 POU5F1 TCF19 HCG27 CCHCR1 PSORS1C1 CDSN PSORS1C2 C6orf15 HLA-L TRIM26 TRIM10 TRIM15 TRIM40 TRIM31 POLR1HASP HLA-J
POLR1H PPP1R11 RNF39 HCG22 MDC1 NRM PPP1R18 TUBB HCG18 HCG17 IER3 FLOT1 TRIM39 TRIM39-RPP21 RPP21 SMARCE1 HLA-E DHX16 PPP1R10 C6orf136 ABCF1 ATAT1 GNL1 MIR877 MRPS18B
PRR3 AA06 CCL2 CCL7 CCL11 TNXB SLC35G3 FNDC8 NLE1 RAD51D RFFL RAD51L3-RFFL CCL8 CCL13 TEFM SLFN5 SLFN12 SLFN13 UNC45B CCT6B ZNF830 TMEM132E LIG3 CCL1 SLFN11
TMEM132E-DT DPRXP4 ADAP2 SLFN12L SLFN14 PEX12 SNORD7 MIR4733 RNF135 SH3GL1P2 SUZ12 MIR193A MIR4725 MIR365B PLEKHA8P1 UTP6 TBC1D29P LRRC37BP1 ARGFXP2 SH3GL1P1 CORO6 MIR4724 RHOT1 ATAD5 SUZ12P1
COPRS PSMD11 RAB11FIP4 OMG EVI2B GIT1 TP53I13 ABHD15 ANKRD13B TMEM98 CRLF3 MRM1 DHRS11 MIR632 PIGW PGBDF MMP28 ZNF207 GAS2L2 RASL10B AP2B1 ANO6 CCL23 CDK5R1 GOSR1
EVI2A ZNHIT3 LRRC37B MYO19 SPACA3 MIR3184 MIR423 C17orf75 TAF15 LYZL6 RDM1 CCL5 CCL16 CCL14 CCL18 RHBDL3 CCL15 CCL15-CCL14 CPD NSRP1 CCL3 EFCAB5 TMIGD1 HEATR9 LHX1
CCL4 KRT24 SSH2 SLC6A4 BLMH KRT222 GGNBP2 TAS2R46 MIR4523 CRYBA1 NR0B1 NF1 C17orf78 NUFIP2 TAOK1 MAGEB2 MAGEB1 MAGEB4 MAGEB3 MIR2909 AATF PPP4R3C TADA2A ACACA GK
TASL PPY2P KSR1 ANKRD30BL MIR663B MYO18A VENTXP1 LGALS9 ASIC2 TAB3 PCED1B-AS1 PCED1B LYRM9 NOS2 KRT18P55 PIPOX DCAF8L2 MAGEB10 SEBOX MIR4723 VMA12 VTN FAM9A LOC100288814 WSB1
MIR4522 MIR4698 SNORD4B SNORD42A SNORD4A RPL23A RAB34 TLCD1 SNORD42B PYY2 NLK MAGEB6 MAGEB18 DCAF8L1 NPY4R SARM1 TMEM97 IFT20 POLDIP2 TRAF4 TNFAIP1 SEZ6 TBC1D3P5 MIR451A MIR451B
MIR4732 MIR144 LINC00938 SLC38A4 HNRNPA1P33 PROCA1 NEK8 SUPT6H SDF2

Low copy number (122):
MAP6D1, PPFIBP1, FAM47E, FOXD4L5, COLGALT1, UQCC1, FOXD4L3, ZNG1E, SMCO2, WNT7A, SPATA31D4, SPATA31D5P, IDNK, UBQLN1, SPATA31D3, SPATA31D1, WNT5A, GREB1L, MIR3938, ERC2-IT1, LRTM1, ESRG, SELENOK, ACTR8, IL17RB,
RHOU, TLE1, ROCK1, SCN3B, RASEF, DENND6A, ARHGEF3-AS1, ARF4, APPL1, TASOR, ASB14, CACNA2D3-AS1, CACNA1D, DPH6, SLMAP, PDE12, CHDH, RFT1, KSR2, DNAH12, HESX1, PCA3, MIR548AU, RPSAP9, RFK,
TLE4, PRKCD, ALDH18A1, DCP1A, PGM5-AS1, VPS13A-AS1, FOXB2, CEP78, OR5E1P, LOC283299, SPATA12, C9orf40, CARNMT1, ZFAND5, ALDH1A1, FLJ20518, GDA, TMEM252, PSAT1, SELENOT, IL17RD, TRPM6, VPS13A, MIR204, TKT,
C9orf57, PGM5, RORB, NMRK1, CEMIP2, ABHD17B, GNAQ, CCDC66, KCNS3, MAMDC2-AS1, CFAP95-DT, PTAR1, SMC5-DT, ANXA1, C9orf85, KLF9, SMC5, FRMD3, OSTF1, SLC24A2, PRUNE2, PABIR1, PRKACG, GNA14, BANCR,
ENTREP1, CFAP95, CC2D2B, ARHGEF3, TJP2, MIR548AE2, GCNT1, TRPM3, ENTPD1-AS1, TMC1, GSTT1, LOC391322, FXN, ADCK1, AQP4, SS18, PSMA8, AQP4-AS1, MGST2, PCAT18, ATP13A4, OR4F5
